Organism: Macaca mulatta
Source: Gene Ontology annotations
Aspect: biological process
Evidence codes: IEA electronic annotation

Genes annotated directly (1):
- FOXJ1 (forkhead box J1): involved in, IEA

Further genes annotated to more specific terms (6):
CR1, CR2, C4BPB, CD46, C4BPA, CR1L

GO term: negative regulation of humoral immune response mediated by circulating immunoglobulin
Any process that stops, prevents, or reduces the frequency, rate, or extent of a humoral immune response mediated by circulating immunoglobulin.
Identifier: GO:0002924
Synonyms: down regulation of humoral immune response mediated by circulating immunoglobulin; down-regulation of humoral immune response mediated by circulating immunoglobulin; downregulation of humoral immune response mediated by circulating immunoglobulin
Parent terms: is a negative regulation of immunoglobulin mediated immune response; is a negative regulation of humoral immune response; is a regulation of humoral immune response mediated by circulating immunoglobulin
Regulates: negatively regulates humoral immune response mediated by circulating immunoglobulin
Child terms with annotated genes: negative regulation of complement activation, classical pathway (6)
